# motor peripheral neuropathy

Organism: Homo sapiens
Source: Alliance of Genome Resources disease annotations
Evidence codes: IAGP association of genotype and phenotype; IEA electronic annotation

A neuropathy that is characterized by inflammation or degeneration of the peripheral motor nerves.

Associated genes (6):
- ARHGEF10 (Rho guanine nucleotide exchange factor 10): implicated, IAGP
- SLC12A6 (solute carrier family 12 member 6): implicated via orthology, IEA based on Slc12a6 (Mmu)
- TFG (trafficking from ER to golgi regulator): implicated, IAGP
- SLC5A6 (solute carrier family 5 member 6): implicated, IAGP
- STMN2 (stathmin 2): implicated via orthology, IEA based on Stmn2 (Mmu)
- EGR2 (early growth response 2): implicated, IAGP PMID:10369870; IAGP PMID:12970165

Further genes annotated to more specific terms (228):
AARS1, AARS2, ABHD16A, AFG3L2, AIFM1, ALDH18A1, ALMS1, ALS2, AMFR, AMPD2, AP4B1, AP4E1, AP4M1, AP4S1, AP5Z1, ARHGAP19, ARL6IP1, ATL1, ATL2, ATL3, ATP12A, ATP13A2, ATP13A3, ATP13A4, ATP13A5,
ATP1A1, ATP1A2, ATP1A3, ATP1A4, ATP4A, ATP5MC1, ATP5MC2, ATP5MC3, B4GALNT1, BAG3, BORCS7, BSCL2, C19orf12, CADM3, CAPN1, CAPN11, CAPN12, CAPN13, CAPN14, CAPN2, CAPN3, CAPN8, CAPN9, CCT5, CFAP276,
CHL1, COX18, COX6A1, CPT1C, CRYAA, CRYAB, CYP2U1, CYP7B1, DARS2, DCAF8, DDHD1, DDHD2, DHTKD1, DNM2, DSTYK, DYNC1H1, ENTPD1, ERLIN1, ERLIN2, FA2H, FARS2, FBLN5, FGD1, FGD2, FGD3,
FGD4, FHDC1, FICD, FIG4, GAN, GARS1, GBA2, GBF1, GDAP1, GDAP1L1, GJB1, GJC2, GNB4, GSTT2, GSTT2B, HARS1, HARS2, HK1, HOXD10, HPDL, HSPB1, HSPB8, HSPD1, IBA57, IGHMBP2,
INF2, INSC, ITPR3, JAG1, JPH1, KARS1, KIF1A, KIF1B, KIF1C, KIF20A, KIF5A, KIF5B, KIF5C, KLC2, KPNA3, L1CAM, L2HGDH, LITAF, LMNA, LRSAM1, MAG, MARS1, MARS2, MFN1, MFN2,
MME, MORC2, MPV17, MPZ, MT-ATP6, MTM1, MTMR1, MTMR2, MTMR3, MTMR4, MTMR6, MTMR7, MTMR8, MTMR9, MTRFR, MX1, MX2, NAGLU, NARS1, NDRG1, NEFH, NEFL, NFASC, NFU1, NIPA1,
NIPA2, NIPAL1, NIPAL4, NRCAM, NRG1, NT5C2, OPA3, PCYT2, PDK3, PDXK, PEX7, PHYH, PI4KA, PLEKHG5, PLP1, PMP2, PMP22, PNKP, PNPLA6, PNPLA7, POLG, POLR3B, PRPS1, PRPS1L1, PRPSAP1,
PRPSAP2, PRX, PSMC4, RAB7A, REEP1, REEP2, REEP3, REEP4, REEP5, REEP6, RNF170, RTN1, RTN2, RTN3, RTN4, SBF1, SBF2, SEC23IP, SELENOI, SGPL1, SH3TC2, SLC1A4, SLC25A46, SLC33A1, SLC5A7,
SNAPC4, SOD1, SPART, SPAST, SPG11, SPG21, SPG7, SPTAN1, SPTSSA, SURF1, TBCB, TECPR2, TMEM63C, TNFRSF11B, TOMM70, TRIM2, TRPM1, TRPM3, TRPM7, TRPV4, UBAP1, UCHL1, VAMP1, VCP, VPS37A,
WASHC5, YARS1, ZFYVE26

Identifier: DOID:2477
Synonyms: hereditary motor and sensory neuropathies; hereditary motor and sensory neuropathy; HMSN; HSMN; HSMN - hereditary sensory and motor neuropathy; neuropathic muscular atrophy
Parent terms: is a neuropathy; is a Nervous System Heredodegenerative Disorders
Child terms with annotated genes: Alstrom syndrome (1); SPOAN syndrome (1); hereditary neuropathy with liability to pressure palsies (1); autosomal recessive sensory neuropathy with spastic paraplegia (1); autosomal dominant distal hereditary motor neuronopathy 7 (1); sensory ataxic neuropathy, dysarthria, and ophthalmoparesis (1); Refsum disease (3); Charcot-Marie-Tooth disease (105); hereditary spastic paraplegia (122); Giant Axonal Neuropathy (2)
